Foxk2 (forkhead box K2)
Mus musculus, ChIP-Atlas target genes

Method: ChIP-seq peaks within 1 kb of the transcription start site, averaged over public experiments; at most 1,000 genes are listed

Genes ranked by mean peak score (1000):
Hydin Hbp1 Ccne2 Spag16 Foxj1 Derl3 Ric8a Bet1l Bcas3 Tbc1d17 Akt1s1 Pim1 Wipi1 Exosc5 Bckdha Usp2 Ccdc30 Tbc1d15 Mcm7 Ap4m1 Kiz Oser1 Abca1 Tcp11l2 Ttc33
Etv5 Ect2 Crebl2 Pdpr Yipf2 Timm29 Cnnm3 Hexim2 Chst12 Rfx1 Otud1 Dnajb9 Pdk4 Nol8 Cenpp Pou2f1 Scfd2 Nsmce4a Sfi1 Tbx3 Wdr48 Cfap65 Nr1d2 Mtmr14 Rsf1
Aamdc Ralbp1 Etaa1 Cfap20 Dhx40 Lin52 Aldh6a1 Dhx37 Dnah10 Pot1a Polr3b 1700030J22Rik H1f10 Lef1 Lrrc51 Lrguk Septin7 Mycbp Mast3 Lrp1 Txnip Dmac2 Zfp874b Wdr46 Pfdn6
Wdr45 Cmss1 Ccng2 Mark2 Spef2 Bnip3l Abcg1 Tprg1l Pofut2 Dcaf11 Atg2a Rrp12 Herpud1 Abhd4 Mbd4 Ift122 Mrpl4 Ubxn10 Pla2g2c Pes1 Fam151b Ccdc28a Map9 Lzts2 Pnkd
Aamp Cep126 Yipf4 Txnl4b Dhx38 Wee1 Pierce2 Ccpg1 Ctdsp2 Klhl18 Kif9 Ehmt1 Drc5 Tnrc18 Rmnd5a Abtb1 Sugp1 Mau2 Fbxo32 Frat1 Tet2 Plekha5 Ubxn6 Hdgfl2 Actr6
Junb Rpf1 Kmt2c Nek2 Taf4b Wdr73 Hibadh Stk11ip Manf Ubald2 Rgp1 Gba2 Rpp14 Htd2 Syf2 Ttc21a Gorasp1 Pi4k2a Wipi2 Acvr2b Rnf44 Mrpl17 Nup93 Ubxn11 Wdr54
Serinc5 1700003E16Rik H2-T24 Ythdc1 Gpr19 Cbll1 Cdadc1 Hmgb2 Coq8a Cfap44 Cfap144 Ppp1r7 Pask Akip1 Coq9 Ciapin1 Ubn2 Gpn3 Fam216a Ncoa5 Zfp976 Tom1l2 Drc3 Nek5 Lztfl1
Letm2 Zfp949 Rbm48 Pex1 Wdr81 Smc3 Rsph4a Max Tmem101 Ift43 Klf5 Gpr180 Vps13b Klf15 Zswim4 Rras Pml Alms1 Dync2i1 Tsc1 Il4ra Tmem203 Ndor1 Zfp473 Vrk3
Serinc1 Ift140 Cramp1 Nop14 Grk4 Etfbkmt Rbks Klhl24 Babam2 Trim23 Trappc13 Shld3 Ulk4 Rita1 Ddx54 Odf2 Spaca9 Ak8 Ipo4 Dmwd Drc11 Pcmtd2 Fuom Sbno1 Zswim2
Tctn3 Entpd1 Rhebl1 Pef1 Uqcc3 Cstf2t Ergic3 6430550D23Rik Xrcc1 Pinlyp Bahcc1 Zfp607b Jund Ptdss2 Cnot4 Pik3c3 Frat2 Bbs2 Pin1 Tef Zscan25 Gprc5c Supt7l Slc4a1ap Sqstm1
Tas1r1 Nol9 Kif20a Brd8 Mks1 Dynlt2a2 Dynlt2a3 Tpp2 Cfap298 Cfap91 C2cd4c Socs2 Vkorc1 Epc2 Adipor2 Hspbp1 Vps36 Ermardl2 Ccnd3 Ubald1 Setx Ccdc13 Dusp18 4921536K21Rik Ilf3
Jtb Rbm42 Tsc22d4 Tfap4 Stx8 Cfap52 Cst3 1700010I14Rik Myo10 Jam3 Cpsf4l Stk11 Smg7 Prkcsh Klf9 Odad3 Tcte3 Clk1 Ddx24 Bcl7b Ddx5 Cep95 Rplp0 Atosa Btrc
Cnnm2 Btbd8 Atf7 Cox20 Anks3 Dnaaf8 Vps26b Ncapd3 Mnt Tmbim6 Adam19 Slc12a6 Dhx35 Ermard Mbd6 Eif2ak3 Zfp688 Tax1bp1 Ypel3 Hspa12a Eno4 Bclaf1 Dgka Ypel5 Rnf38
Rora Ermardl1 Dnajc16 Zfp977 Osbpl2 Dmxl1 Ankrd42 Thnsl1 Enkur Mical3 1700008O03Rik Polr2a Ghitm Rad21 Gm527 Cmklr2 Slc7a11 Rfx3 Mbtps1 Spry4 Csnk1g2 Eda2r Rer1 Morn1 Avl9
Atf6 Bbs5 Ppwd1 Cenpk Supt4a Skic3 Nek11 Ccni Aste1 Arsk 2010109A12Rik Meig1 Prps1 Mobp Impdh2 Crnkl1 Cfap61 Iba57 Wdr90 Bbs9 Ccdc126 Stc2 Ing4 Gja1 Cpap
Dnajc8 Atp5if1 Fxyd6 Ift54 Tbc1d23 Bbs7 Dlec1 Dyrk1b Zbtb10 Kif3a Rabl2 Plekhm3 Oga Lrpap1 Fbxw9 Msh2 C030006K11Rik Ip6k1 Zc3h13 Arhgap12 Wdr19 Gid8 Dido1 Rnf40 Cfap119
Cnot10 Klf7 Zfp936 Rps14 Rpl30 Nmt1 Mapre3 Tfam Tcf4 Eaf2 Serpinb9 Zbtb5 Osbpl1a Bdp1 Ezh1 Gtpbp3 Prepl Fosb Camkmt Rpl22l1 Pierce1 Mrpl34 Bach1 Clpx Lrig3
Naa30 Cimip6 Ank3 Ino80c Serinc3 Pnpla7 Mrpl41 Mrpl10 Lrrc46 Frg1 Rrp36 Ubb Gnl2 Tsga10 Cit Rab5b Prcc Dusp10 1700056E22Rik Knop1 Iqck Tfip11 Pelp1 Ciao3 Prkdc
Mcm4 Mlf1 Map1a Rab36 H4f16 Wdr7 Sephs1 Ccdc180 Ccdc57 Ccno Fkbpl Dnajc28 Rasgef1b Pacrgl Klhdc2 Fyco1 Ttll5 Erg28 Rfc5 Spout1 Nrde2 Mrpl45 Rpp38 H2az2 Ift46
Zfp975 Cep43 Slu7 Wnt5b Nedd8 Gmpr2 Eif2b2 Cdc45 Aspscr1 Elac2 Wdpcp Mdh1 Cbr3 Nubpl Gm6871 Ypel2 Atg12 Ap3s1 Erlec1 Asb3 Cds2 Dad1 Cetn3 Snx29 Chmp1b
Nr4a2 Spice1 Slc27a1 Coa4 Cfap58 Nfat5 Dnajc24 Ccdc136 Rcc1l Odad4 Eif6 Swap70 Brk1 Mapk1ip1l Dnaaf4 Togaram1 Ncaph Klhl28 Kyat1 Efna1 Thbs3 Tcp11 Riok3 Pdhb Mtx1
Kxd1 Slc39a7 Rxrb Ddb1 Ift88 Aspm Zfyve1 Tube1 H2bc24 H2bc23 H2ac24 H2ac23 Fam229b Cdc37 Atf2 Cenpf Cep41 Prpf18 Set Zfp597 Pcx Ccdc194 Akap10 Nudt5 Mzf1
Cdc123 Fam222a Dynll1 Utp25 Leng8 Fank1 Dhx32 Map4k1 Eif3k Pank1 Brd10 Rnaseh2a Otud5 Selenop Rps6ka5 Qtrt2 Ccdc191 Zyg11a Xpa Unc50 Tfap2c Coa5 Fbrsl1 Usp20 Pitpnc1
BC005624 Wdfy1 Tmem127 Ciao1 Fam161a Pnma1 Fbxl3 Sharpin Maf1 Dlg4 Wars2 Hes1 Fam174a Cnot3 Rsph1 Tbrg1 Gnpda2 Sik3 Pafah1b2 Tmem154 Bmpr1b Alkbh8 Galt Wdr18 Lrp3
Zfp972 Pan3 Tut4 Sfrp4 Ubl7 Fam234a Hapstr1 Plin5 Nr1h2 Esrra Ptcd2 Neurl1a Nbr1 Mrps27 Fbxo25 Brca1 Ubr4 Nme7 Entpd6 Blzf1 Sgta Harbi1 Atg13 Ccdc39 Slc25a51
Cfap69 BC005537 Hgs Fcho2 Cox8a Arl16 Elmod2 Ubxn7 Ei24 Pold3 Slf1 Ercc3 2210408I21Rik Bnc2 Khsrp Fam32a Sirt3 Psmd13 Pik3r2 Zfp341 Sh3d19 Ccs Ccdc87 Mtfr2 Abhd17a
Urgcp Adgb Creb1 Ankrd40 Zfp868 Sfxn3 Ift74 Slc25a11 Rnf167 Nme5 Kat6b Emsy Trip4 Csnk1g1 Cfap43 Polr3f Nfyc Dzank1 Eef2k Mbd1 Chtop Fam227a Cby1 Ankrd13d Igbp1
Narf Fam227b Dtwd1 Sppl2b Lsm7 Kdsr Gstt2 Coa7 Dynlrb2 Arhgap39 B9d1 Yipf5 Uvrag Exd1 Chp1 Mageb16 Zmynd10 Qtrt1 Ints2 Usp19 Ccdc89 Art5 Psma5 Kifbp Hnrnpul1
Dennd2a Ankrd13c Gm7932 Mrpl21 Ighmbp2 Rab28 Cd14 Atp6v0d1 Plekhh2 Becn1 Ankrd11 Rundc1 Ptges3l Zfp101 Ticrr Tbc1d22a Myadm Ccz1 Ap1s1 Fdxacb1 Cfap68 Slc19a3 Ndufaf4 Fam90a1b Brd3
Apoo Tmem216 Cacfd1 Zfp36l2 Slc7a5 Med24 Crip2 Zfp959 Wdr31 Slc60a2b Fdxr Cpeb2 Twnk Mrpl43 Dph6 Smndc1 Armc3 H2ax Tusc2 Sun3 Sap18b Sap18 Map3k14 Gm11992 Ccdc61
Gtpbp6 Fam220a Mms22l Ppme1 Mcm3 C2cd3 Med12 Ube4b Znrd2 Mrps9 Mdh1b Fastkd2 Cdkn2d Pyroxd1 Fam219a Dnai1 D2hgdh Naa40 Klf10 Tctn2 Garre1 Fbxw10 Exoc4 Zfp998 Utp3
Utp18 Rrp7a Mbtd1 Eid2 Chchd2l2 Xpo7 Rab40b Ppt2 Aktip Srrm2 Neil2 Dut Tent5b Ndufv1 Dnah8 Virma Golga5 Znhit1 Ttc27 Plod3 AI467606 Adissp Tpcn2 Tnpo3 Slc38a12
Nat9 Kdm4d Ebna1bp2 Cwc15 Cfap57 Zfp91 Serp1 Lpxn Eif2a Ramac Klf2 Akirin2 Leo1 Gtf2a1 Cars1 AW146154 Noazfp Rpl31 Hif1an Dnah11 Ttf1 Pdcd6 Mtpap Lsg1 Gar1
Bsdc1 Dusp6 Lmo4 Lysmd2 Lrrc56 Hras C87436 Snrpf Ndufaf7 Cebpz Snrpd2 Qpctl Pdk2 Mib2 Cep120 Dnai2 Taf5 Ing3 Arrdc1 Nub1 Saxo2 Ints4 Efl1 Ddx46 Cfap263
Tnrc6b Mapk3 Wdr5b Pik3r4 Dcaf7 Sars1 Nfatc4 Tmem11 Sugct Myh14 Mplkip Hvcn1 Vps39 Tomm34 Tmem167b Rcc2 Aopep Selenok Eif2s1 Atp6v1d Tsnaxip1 Ranbp10 Igf1r Cyth2 Sec23a
Dyrk2 Uhrf2 Susd6 Fth1 Tmem53 Pnrc1 Armh1 Arhgef1 Ywhae Trim39 Tmed10 Lpar4 Fhip1b Slc12a9 Eef1g Aftph Tmem33 Fam120b Ccdc60 Akt2 Wdr35 Wasf2 Tor1aip2 Tor1aip1 Thg1l
Gpr146 Fra10ac1 Stk32c Rad50 Polr3h Mfap3 Lrrc27 Fam185a Fam168a Fam114a2 Cfap126 Cdk19 Ccdc146 Bcl2l11 Acbd5 Tmem147 Slc25a53 Prkn Pacrg Cops6 Zfp945 Tmem59 Tceanc2 Sart1 Nek4
Ddost Csrp1 Edrf1 Atg7 Tomm5 Pla2g6 Pigf Macrod1 Dap Cript Nme1 Mat2b Cnbp Ccp110 Zfp119a Smim19 Slc20a2 Pip5k1a Mob2 Fam20b Usp49 Zmynd12 Slc25a28 Rae1 Ppcs
Dhdds Tmem107 Siah1a Riok2 Parn Mettl17 Mad1l1 Kat8 Gas1 Zfp512 Wfikkn1 Tusc3 Dclk2 Tmco6 Spata33 Rps29 Rhpn1 Ptprz1 Pbrm1 Mapkapk3 Ints9 Hmbox1 Coa3 Cntd1 Chmp1a
Dync2i2 Smpd2 Smim7 Rbm41 Ppil6 Cfap299 Auh Aplp1 Dcaf1 Cenpa Zfp182 Rpgrip1l Prdm4 Nme6 Fto Calcoco1 Tagap1 Rab40c Psmd8 Cfap20dc Adipor1 Zpr1 Sgo1 Scrn3 Rbfox2
